Compound: NIALAMIDE
Species: Homo sapiens
Database: DGIdb

Targets (5):
- CYP3A4 (cytochrome P450 family 3 subfamily A member 4): DTC
- EHMT2 (euchromatic histone lysine methyltransferase 2): DTC
- KDM4E (lysine demethylase 4E): DTC
- MAOA (monoamine oxidase A): inhibitor; ChEMBL
- MAOB (monoamine oxidase B): inhibitor; ChEMBL
